Thrap3 (thyroid hormone receptor associated protein 3)
Mus musculus, ChIP-Atlas target genes

Method: ChIP-seq peaks within 1 kb of the transcription start site, averaged over public experiments; at most 1,000 genes are listed

Genes ranked by mean peak score (1000):
Gclm, Dnajc12, Sun3, Gm11992, Rrp15, Cmss1, Snrnp35, Zfat, Brpf1, Msh5, Cct5, Atpsckmt, Ankrd55, Nucks1, Timm22, Setd1a, Hjurp, A730008H23Rik, Smarce1, Ftl1, Ptprn, Gm4925, Arl1, Mxd3, Top2a,
Kctd9, Cdca2, Srxn1, Pde12, Nhlrc2, Dclre1a, Harbi1, Atg13, Kmt2a, Prdx1, Cdc20, Nmi, Lrp8, Ppp1r37, Ect2, Mt3, Rad51ap1, Ferry3, Pir, Mzt1, Bora, Kcnip4, Armc8, AI661453, Trim59,
Mdc1, Fbxo8, Cep44, Dynll1, Plk1, Ubald2, Telo2, Gramd2b, Lamc1, Ccna2, Snx12, Per2, Dapk3, Sod1, Txnrd1, Ube2c, Sipa1l3, Ank, Wee1, Tmsb15l, Tmsb15b1, Gsta13, Kif20b, Cdkn2d, Arl6ip1,
Me1, Nfat5, Hmgb2, Nuf2, Dnajb14, H2bc6, H1f4, Incenp, Nudt2, Kif24, Tle1, Bach1, Timm9, 2700049A03Rik, H2ax, Zfand4, Cstf1, Aurka, Gsta1, Sfswap, Dars2, Clcn4, Abcf3, Scfd1, Tuba1c,
Prss53, Pafah2, Ppp1r3e, Pbk, Mis18bp1, Nelfa, Cdk1, Cdkn2c, Mlec, Cenpf, Btbd8, Tle4, Psma3, Donson, H2az2, Aox1, Sugct, Mplkip, Lmnb1, Polg2, H3c15, H3c14, Zfp341, Abcf2, Ppp1r10,
Smc4, Ift80, Nfyc, Ddost, Pmf1, Pofut4, Slbp, Myo7a, Kmt5a, Ctcf, Kifc5b, Arfgef3, Akr1c19, Kat6a, Naa40, Ccng2, Nup133, Ccser2, Otud6b, Kbtbd7, Kif2c, Arhgap11a, Tatdn3, Nsl1, Amdhd2,
Bmal1, Diaph3, Abcb6, Tmem60, Phtf2, Kifc1, Cops4, Cenpe, Maz, Pcnt, Nfyb, H1f2, Tmem179b, Ywhah, Mrpl21, Ighmbp2, Rad23b, Zzz3, Cdca8, Airim, Gtf2f1, Fra10ac1, Nme1, Ccnf, B230219D22Rik,
Ccdc85c, Aasdh, Asmt, Adss, Stk11, Ggnbp2, Esyt2, Arhgap24, Srp19, Sdk1, Rad21, Oip5, Nusap1, Bod1l, Rrm1, Fam222a, Ndc80, Ankle2, Rbm39, Ncapd2, Mrpl51, Fbxw8, Cep72, Sde2, Ccz1,
Stil, Fancd2, Emc3, Cyp7b1, Poc5, Dcaf7, Snrpc, Rsrc2, Kntc1, Aspm, Slc25a40, Rfc1, Dbf4, Ccdc88a, Cltc, H4c14, Dnajc13, Mtf2, Xpc, Lsm3, Bacc1, Polr2a, Anapc11, Alyref, Nop14,
Grk4, Dnajc16, Cit, Chrac1, Zgrf1, Rfc5, Miip, Larp7, Fv1, Sgip1, Coq9, Ciapin1, Zfpl1, Lhfpl7, Gtf2a1, Cdca5, Azin1, Mettl4, Prrc2a, Cnpy3, Cenpu, Kif11, Atg16l2, Akr1c12, Kpna2,
Anapc4, Tmco6, Prdm1, G2e3, AW549877, Prorp, Mterf1b, Mphosph9, Atg5, Mtrfr, Zfp318, Diablo, Usp53, Sgo1, Prr13, Kxd1, Tpp2, Mlxip, Rfx2, Fbxo48, Xpnpep3, St13, Pa2g4, Ndufs7, Ncapg,
Mob4, Rbm15b, Nupr2, Fam149b, Ecd, Oasl1, Lcorl, Faf1, Dele1, Rbm33, Pom121, Aunip, Serac1, Gtf2h5, Parp2, Hspe1, Hspd1, Fzd5, Rap2a, Neu1, Cenpw, Tubb4b, Trmt10a, Srfbp1, Rogdi,
Mttp, Mtfr2, Map3k7, Epb41l1, Nfx1, Ncbp2, Ncbp2as2, Rnaset2b, Pcx, Hs3st1, Clptm1l, Tmt1a, Zfp668, Zfp646, Zfp41, Utp3, Smim14, Prr14l, Prc1, Akr1c13, Vangl2, Akirin1, Zfp963, Top3b, Pxt1,
Esrra, Dnajb12, Anp32e, Focad, Pnrc1, Rcan1, Mapkapk5, Diaph1, Ropn1l, Nectin3, Insig1, Capn10, Tcte3, Polr3g, Mblac2, Dynlt2a2, Dynlt2a3, Ssu72, Gltp, Tpst2, Sgpp1, Itpr1, Vta1, Pcyt1a, Oxnad1,
Gipc1, Dph3, Ube2s, Srd5a3, Scaf11, Dlgap5, Usp48, Leng8, Fmnl3, Haus4, Ccdc126, Acadm, Aars2, Pcyt2, Pcmtd1, Megf8, Khdrbs1, Peli1, Eci1, Sirt1, Lmna, Ahctf1, Pdzd2, Nadk2, Kctd5,
Usp12, Troap, P2rx4, Birc5, Rpp21, Cox18, Usp30, Uhrf1, Tbl2, Trio, Per3, Pabpc1, Kpna3, Cuta, Cdk5rap2, Wdhd1, Socs4, Nek2, Ext1, Tesk2, Scamp3, Dscc1, Cenpa, Stat3, H6pd,
Akap10, Abat, Ppp1ccb, Ppp1cc, H2az1, Gar1, Usp1, Psmc3, Csrnp2, Ube3c, Serpinb8, Arhgap19, Lrfn4, Scrib, Vezf1, Fam76a, Tigd3, Slc9a1, Mylip, Gpatch8, Bcl7c, Dcaf10, Add3, Secisbp2, Paip2b,
Kmt2c, H3f3a, Cox20, Eif4b, Cdk14, Ankrd40, Rel, Nol8, Cenpp, Jpt1, Sec24d, Gtf2b, Dpy19l4, Atad2, Hint2, Fbxo30, D5Ertd579e, Pygo2, Pex3, Nolc1, Ermard, Adat2, Rheb, Pcdh20, H4c3,
Alkbh7, Por, Myl6b, Mybl2, Hbegf, Cotl1, Ppme1, Nup42, Epb41, C2cd3, Tbc1d14, Mterf1a, Btbd17, Tpx2, Mmut, Mkrn2, Cenpq, Aacs, Hspb3, Mrln, Cep120, Ap1g1, Tedc1, Rnaset2a, Hmgxb4,
Dnaja1, Tomt, Ska2, Prr11, Ppia, Lmbr1, Lamtor1, Kif20a, Ep400, Dguok, Brd8, Ythdf2, Them4, Ppil4, Nat10, Ppat, Paics, Maea, Abhd11, Pisd, Cyp51, Ttc32, Tex2, Orc5, Zfp523,
Pyroxd1, Pkd1, Mrpl11, Dhrs13, Asah1, Paqr3, Mki67, Maco1, Fech, Exosc6, Tmem179, Tgfbrap1, Pnkd, AI597479, Tcf3, Rnf103, Rmi1, Rcan2, Hnrnpk, Brf1, Zbtb49, Lyar, Zfp869, Med16, Ccnyl1,
Atxn7l3, Dusp5, Rfc4, Rbm15, Apbb2, Abhd10, 9430015G10Rik, Slc44a1, Nudt9, Npm3, Atp10d, Nup153, Cmc2, Cenpn, Nbn, Fdft1, Cnnm2, Rab1b, Pacs1, Fam219a, Dnai1, Anln, Alg8, Alcam, Matcap2,
Zfp644, Tmem209, Ssmem1, Gtf2h3, Eif2b1, Wfs1, Tlcd3a, Ranbp2, Puf60, Med30, Hnrnpl, Hexim2, Fbxo5, Trmt5, Snx17, Slc38a6, Rsbn1, Ermardl1, Eif2b4, Dip2b, Chmp6, Tarbp2, Smpd3, Ric1, Ppwd1,
Pard6b, Papss1, Fam204a, Cenpk, Rpl9, Lias, Atp8a1, Amz2, Zc3h3, Uvrag, Usp42, Smndc1, Smarcd1, Ppp1r2, Mms22l, Acot7, Tbck, Serpinb9, Rpap2, Rgl2, Ptpn2, Map3k14, Glmn, D030056L22Rik, Chst12,
Aimp1, Tbc1d7, Prcc, Ccnb2, Xrcc2, Snx8, Slc2a1, Gpsm2, Anapc7, Tomm7, Rnpc3, Igf2, H3c7, Zfyve27, Ptpn13, Ptdss1, Ppp2r2a, Pde7a, Mterf3, Mrpl44, Ubqln2, Ube2t, Snapc5, Sh3gl1, Rpia,
Psme3, Jpt2, Ebpl, Dnm3, Dnajc3, Ctbp1, Zfp738, Zfp367, Trmt2a, Ranbp1, Pip4p1, Nop9, H2ac19, H2ac18, Gan, Dhrs1, Tsn, Trib2, Trib1, Rph3al, Lrr1, Ier5, Ctnna3, Wdpcp, Tm2d2,
Rab33b, Ndufv2, Mtmr12, Mdh1, Fitm2, Dst, Ddx20, Bend6, Adam9, Tram1, Srsf10, Rps6, Rpf2, Akip1, Wwp1, Usp28, Tuba1b, Ptges3, Pdp1, Nubp1, Ly96, Hmgn2, Arnt, Ubtd1, Tcf4,
Nufip1, Mms19, Gpalpp1, Ctnnb1, Cdkn3, Zbtb21, Usp46, Snx27, Slc48a1, Slc25a32, Nup54, Dcaf13, Cdk20, Wtap, Wdr4, Srm, Sdhaf2, Pls3, Far1, Drc8, Dnajb6, Cpsf7, Ubxn4, Pes1, Lsm2,
Ap1ar, Zfp622, Ufl1, Tdrkh, Rsph3a, Rnf182, Racgap1, Hells, H3c13, H2bc18, Gbe1, Dgcr8, Zfp24, Wdr95, Lyset, Sec31a, Mrgpre, Moap1, Heatr5a, Depdc1b, Crocc, Cdkn2aip, Cdc37l1, Ube2j1, Trmt13,
Tmem129, Tacc3, Smu1, Slc12a2, Osbp, Mcl1, Klf4, Fbxw7, Ckap2l, Xtbd1, Ermardl2, Zfp623, Zfp37, Smim12, Slc39a3, Ptprm, Mt2, Slc72a1, Kmt2b, Klhdc4, Erlin2, Ctdp1, B3glct, Vps13b, Tchp,
Stx16, Rsph3b, Rrp1, Ppp1r8, Ost4, Noc4l, Myt1, Mrps17, Mideas, Map7, Ildr1, Ddx51, Coq3, Arrb2, Anapc5, Uba6, Tulp4, Trmt44, Tkt, Rnf166, Rer1, Phf13, Pdlim5, Morn1, Gatad2a,
Ctu2, Atf6, Ablim2, Zfp61, Slc15a4, Ran, Ermp1, Zfp706, Tpmt, Supv3l1, Setmar, Rps28, Rnmt, Ndufa7, Kdm1b, Mims1, Epha7, Casp8ap2, Abca3, Abca17, Trim26, Taf5, Susd6, Stmn1, Stk25,
Stat2, Slc4a8, Sh2b3, Mri1, Kat7, Ezh2, Eef1g, Denr, Capn15, Znfx1, Zfp282, Usp36, Spag7, Rfwd3, Phf7, Pgp, Osgep, Mfn2, Kctd12, Ilf3, Gins4, Commd7, Cgrrf1, Bap1, Apex1,
Ubb, Srsf7, Psmg1, Pdcd2, Nudt8, Hrob, G3bp1, Fkbp5, Dnm1l, Cenpm, Tbc1d32, Taf10, Sypl1, Ptprs, Mcm7, Ino80c, Fem1c, Dhx37, Ap4m1, Anapc10, Ahi1, Abce1, Zbtb2, Senp3, Rlf,
Raf1, Psma1, Ppip5k2, Oas1c, Oas1b, Nploc4, Gin1, Fam111a, Chd8, Cpap, Cdca4, Atg16l1, Adh5, Aanat, Zfand2a, Zbtb40, Wdr53, Ugdh, Sumf2, Whr1, Rps7, Pcbp3, Nt5c2, Mtrex, Mcrs1,
Kat6b, Fbxo45, Pabir1, Dxo, Dhx29, Crem, Cdkl5, Ccdc77, Becn1, Bbs2, Aaas, Zswim7, Uvssa, Ttc19, Rnf44, Nup93, Myo10, Lrba, Fetub, Epg5, Bclaf1, Atg10, Agtrap, Zranb1, Zc3h13,
U2af1, Tmed5, Rmc1, Plag1, Espl1, Entpd7, Ddx59, Cpox, Colgalt1, Ccdc18, Baiap2, Atg4c, Ufsp1, Tusc3, Trim13, Slc6a9, Rhbdl2, Pcgf5, Meaf6, Lyplal1, Cdc42bpb, Arl2, Alyref2, Afap1, Ube2d3,
Stat1, Srr, Smg6, Setd3, Prpf40b, Nabp1, Lonp1, Gm13286, Ess2, Epha5, Cln5, Ccnk, Ccdc107, Catsperd, B3gnt3, Xpot, Unc119b, Trap1, Toe1, Tbrg4, Srgap2, Smg5, Slain2, Rundc3b, Rps20,
Pibf1, Phykpl, Pgrmc2, Oxct1, Mutyh, Mrpl20, Mbd1, Lsr, Grb2, Gcat, Fam72a, Fam222b, Fam187b, Eprs1, Dr1, Dis3, Dimt1, Dek, Cad, Ascl4, Wdfy2, Tmem150c, Tas1r1, Rell1, Rab11b,
Prmt7, Prkag2, Polr3d, Nol9, Ints10, Fam53a, Ccnt1, Capn7, Atp2b1, Ap5z1, Tmem44, Tent5c, Suz12, Sorbs1, Ppm1k, Napepld, Mycbp2, Mast3, Gmfb, Get1, Sack1d, Fhip2a, Elavl4, Dlgap4, Cdkn2a
